Set: fat4
Species: Homo sapiens
Database: Harmonizome dataset GeneRIF Biological Term Annotations
Description: FAT atypical cadherin 4. The protein encoded by this gene is a member of the protocadherin family. This gene may play a role in regulating planar cell polarity (PCP). Studies in mice suggest that loss of PCP signaling may cause cystic kidney disease, and mutations in this gene have been associated with Van Maldergem Syndrome 2. Alternatively spliced transcript variants have been noted for this gene. [provided by RefSeq, Mar 2014] (NCBI Entrez Gene Database, 79633)
Set type: biological term
Association: gene-biological term associations from literature-supported statements describing functions of genes
Measurement: association by literature curation

Genes (9):
- AMOTL1 (angiomotin like 1)
- CBFA2T3 (CBFA2/RUNX1 partner transcriptional co-repressor 3)
- CREBBP (CREB binding lysine acetyltransferase)
- DCHS1 (dachsous cadherin-related 1)
- FAT4 (FAT atypical cadherin 4)
- FBXO11 (F-box protein 11)
- PLA2G4D (phospholipase A2 group IVD)
- TRRAP (transformation/transcription domain associated protein)
- USH2A (usherin)
